Lafora disease
Rattus norvegicus, Rat Genome Database disease ontology annotations

A progressive myoclonus epilepsy characterized by myoclonus and/or generalized seizures, visual hallucinations, and progressive neurological decline with onset between 8 and 18 years of age that has material basis in homozygous or compound heterozygous mutation in either NHLRC1 on chromosome 6p22.3 or EPM2A on chromosome 6q24.3.

Identifier: DOID:3534
Synonyms: epilepsy, progressive myoclonic 2; EPM2; Lafora's disease; Lafora body disease; Lafora body disorder; Lafora myoclonic epilepsy
Parent terms: is a autosomal recessive disease; is a progressive myoclonus epilepsy; is a Nervous System Heredodegenerative Disorders
Child terms with annotated genes: Lafora disease 2 (1); Lafora disease 1 (2)
Evidence codes: ISO sequence orthology; ISS sequence or structural similarity

Genes annotated directly (2):
- Epm2a (EPM2A glucan phosphatase, laforin): ISO from CTD; ISO from ClinVar PMID:12019207; ISS from MouseDO
- Nhlrc1 (NHL repeat containing E3 ubiquitin protein ligase 1): ISO from ClinVar PMID:12958597; ISS from MouseDO
